Gene list: PMC5364060-NIHMS808256-supplement-supp table1.xlsx-LG1 Pathways Down - Genes-Estrogen Response Late
Species: Homo sapiens
Database: Enrichr library Rummagene signatures
Study: PMC5364060
Set type: gene sets mined from supplementary tables of open-access papers
Resource: https://rummagene.com/

Labelled down (63):
- ADD3 (adducin 3)
- AFF1 (ALF transcription elongation factor 1)
- AGR2 (anterior gradient 2, protein disulphide isomerase family member)
- ASS1 (argininosuccinate synthase 1)
- BLVRB (biliverdin reductase B)
- BTG3 (BTG anti-proliferation factor 3)
- CA12 (carbonic anhydrase 12)
- CCN5 (cellular communication network factor 5)
- CD9 (CD9 molecule)
- CDC20 (cell division cycle 20)
- CDC6 (cell division cycle 6)
- CKB (creatine kinase B)
- CPE (carboxypeptidase E)
- DHCR7 (7-dehydrocholesterol reductase)
- DHRS2 (dehydrogenase/reductase 2)
- DLG5 (discs large MAGUK scaffold protein 5)
- DNAJC1 (DnaJ heat shock protein family (Hsp40) member C1)
- EEIG1 (estrogen-induced osteoclastogenesis regulator 1)
- ELOVL5 (ELOVL fatty acid elongase 5)
- EMP2 (epithelial membrane protein 2)
- ETFB (electron transfer flavoprotein subunit beta)
- FKBP5 (FKBP prolyl isomerase 5)
- FLNB (filamin B)
- FRK (fyn related Src family tyrosine kinase)
- GINS2 (GINS complex subunit 2)
- GLA (galactosidase alpha)
- HOMER2 (homer scaffold protein 2)
- HSPA4L (heat shock protein family A (Hsp70) member 4 like)
- IDH2 (isocitrate dehydrogenase (NADP(+)) 2)
- IL17RB (interleukin 17 receptor B)
- IMPA2 (inositol monophosphatase 2)
- ITPK1 (inositol-tetrakisphosphate 1-kinase)
- KIF20A (kinesin family member 20A)
- KRT19 (keratin 19)
- LAMC2 (laminin subunit gamma 2)
- LARGE1 (LARGE xylosyl- and glucuronyltransferase 1)
- LSR (lipolysis stimulated lipoprotein receptor)
- MICA (MHC class I polypeptide-related sequence A)
- MICB (MHC class I polypeptide-related sequence B)
- NCOR2 (nuclear receptor corepressor 2)
- NHERF1 (NHERF family PDZ scaffold protein 1)
- OLFM1 (olfactomedin 1)
- OVOL2 (ovo like zinc finger 2)
- PDCD4 (programmed cell death 4)
- PLK4 (polo like kinase 4)
- PRKAR2B (protein kinase cAMP-dependent type II regulatory subunit beta)
- PRSS23 (serine protease 23)
- PTGER3 (prostaglandin E receptor 3)
- PTGES (prostaglandin E synthase)
- PTPN6 (protein tyrosine phosphatase non-receptor type 6)
- RAPGEFL1 (Rap guanine nucleotide exchange factor like 1)
- RNASEH2A (ribonuclease H2 subunit A)
- SCNN1A (sodium channel epithelial 1 subunit alpha)
- SFN (stratifin)
- SIAH2 (siah E3 ubiquitin protein ligase 2)
- SLC22A5 (solute carrier family 22 member 5)
- SLC29A1 (solute carrier family 29 member 1 (Augustine blood group))
- SLC2A8 (solute carrier family 2 member 8)
- ST14 (ST14 transmembrane serine protease matriptase)
- STIL (STIL centriolar assembly protein)
- TFAP2C (transcription factor AP-2 gamma)
- TOP2A (DNA topoisomerase II alpha)
- UGDH (UDP-glucose 6-dehydrogenase)
